Organism: Xenopus tropicalis
Source: Alliance of Genome Resources disease annotations
Evidence codes: IEA electronic annotation

Associated genes (8):
- calcrl (calcitonin receptor like receptor): implicated via orthology, IEA based on CALCRL (Hsa)
- celsr1 (cadherin EGF LAG seven-pass G-type receptor 1): implicated via orthology, IEA based on CELSR1 (Hsa)
- erg (v-ets avian erythroblastosis virus E26 oncogene homolog): implicated via orthology, IEA based on ERG (Hsa)
- flt4 (fms related tyrosine kinase 4): implicated via orthology, IEA based on Flt4 (Mmu)
- mdfic (MyoD family inhibitor domain containing): implicated via orthology, IEA based on MDFIC (Hsa)
- piezo1 (piezo-type mechanosensitive ion channel component 1): implicated via orthology, IEA based on PIEZO1 (Hsa)
- thsd1 (thrombospondin type 1 domain containing 1): implicated via orthology, IEA based on THSD1 (Hsa)
- tie1 (tyrosine kinase with immunoglobulin like and EGF like domains 1): implicated via orthology, IEA based on TIE1 (Hsa)

Further genes annotated to more specific terms (2):
- ephb4 (EPH receptor B4)
- gjc2 (gap junction protein gamma 2)

Disease: hereditary lymphedema
A lymphedema commonly located in legs, caused_by congenital abnormalities in the lymphatic system.
Identifier: DOID:0050580
Synonyms: congenital familial lymphedema; congenital hereditary lymphedema; congenital hereditary lymphedemas; hereditary lymphedemas; PCL; primary congenital lymphedema
Parent terms: is a lymphedema; is a genetic disease
Child terms with annotated genes: hereditary lymphedema IC (1); hereditary lymphedema IA (1); central conducting lymphatic anomaly (2)
